# Citrate cycle (TCA cycle)

Organism: Saccharomyces cerevisiae
Source: YeastEnrichr library KEGG 2019
Set type: genes taking part in a curated pathway

Genes (31):
- LAT1 (dihydrolipoyllysine-residue acetyltransferase)
- MDH1 (malate dehydrogenase MDH1)
- IDH1 (isocitrate dehydrogenase (NAD(+)) IDH1)
- PCK1 (phosphoenolpyruvate carboxykinase PCK1)
- SDH2 (succinate dehydrogenase iron-sulfur protein subunit SDH2)
- KGD1 (alpha-ketoglutarate dehydrogenase KGD1)
- CIT2 (citrate (Si)-synthase CIT2)
- PDB1 (pyruvate dehydrogenase (acetyl-transferring) subunit E1 beta)
- PYC2 (pyruvate carboxylase 2)
- IRC15 (Irc15p)
- FUM1 (fumarase FUM1)
- IDH2 (isocitrate dehydrogenase (NAD(+)) IDH2)
- LSC1 (succinate--CoA ligase (GDP-forming) subunit alpha)
- PYC1 (pyruvate carboxylase 1)
- SDH3 (succinate dehydrogenase cytochrome b subunit SDH3)
- IDP1 (isocitrate dehydrogenase (NADP(+)) IDP1)
- MDH3 (malate dehydrogenase MDH3)
- PDA1 (pyruvate dehydrogenase (acetyl-transferring) subunit E1 alpha)
- SDH1 (succinate dehydrogenase flavoprotein subunit SDH1)
- ACO1 (aconitate hydratase ACO1)
- SHH3 (protein SHH3)
- IDP3 (isocitrate dehydrogenase (NADP(+)) IDP3)
- SDH4 (succinate dehydrogenase membrane anchor subunit SDH4)
- IDP2 (isocitrate dehydrogenase (NADP(+)) IDP2)
- LPD1 (dihydrolipoyl dehydrogenase)
- LSC2 (succinate--CoA ligase (GDP-forming) subunit beta)
- SHH4 (protein SHH4)
- CIT3 (citrate (Si)-synthase CIT3)
- CIT1 (citrate (Si)-synthase CIT1)
- KGD2 (dihydrolipoyl transsuccinylase)
- MDH2 (malate dehydrogenase MDH2)
